Phenotype: Cerebellar agenesis
Organism: Homo sapiens
Source: Human Phenotype Ontology gene annotations
Cerebellar agenesis is defined by the near complete absence of cerebellar tissue with only remnants of the anterior vermis, flocculus, and/or middle cerebellar peduncles.
Identifier: HP:0012642
Parent terms: is a Aplasia/Hypoplasia of the cerebellum

Genes with this phenotype in their diseases (3):
- EN1 (engrailed homeobox 1): ENDOVE SYNDROME, LIMB-BRAIN TYPE (OMIM:619218, 1/1)
- PTF1A (pancreas associated transcription factor 1a): permanent neonatal diabetes mellitus-pancreatic and cerebellar agenesis syndrome (OMIM:609069, 1/1)
- WDR81 (WD repeat domain 81): hydrocephalus, congenital, 3, with brain anomalies (OMIM:617967, 2/5)
